Organism: Rattus norvegicus
Source: Rat Genome Database, Mammalian Phenotype annotations

Genes whose perturbation gives this phenotype (1):
- Csf1r (colony stimulating factor 1 receptor): PMID:33450391

Phenotype: decreased hippocampal commissure size
reduced size of the triangular subcallosal plate of commissural fibers resulting from the converging of the right and left fornix bundles which exchange numerous fibers and which curve back in the contralateral fornix to end in the hippocampus of the opposite side
Identifier: MP:0008222
Synonyms: decreased size of hippocampal commissure; reduced size of commissure fornicis; reduced size of commissure hippocampi; reduced size of commissure of fornix; reduced size of delta fornicis; reduced size of hippocampus commissure
Parent terms: is a abnormal hippocampal commissure morphology
